Organism: Homo sapiens
Source: Gene Ontology annotations
Aspect: molecular function
Evidence codes: IDA direct assay; IEA electronic annotation

Genes annotated directly (2):
- HYAL1 (hyaluronidase 1): enables, IEA
- HYAL4 (hyaluronidase 4): enables, IDA (part of chondroitin sulfate proteoglycan catabolic process; occurs in lysosome) PMID:19889881

GO term: chondroitin hydrolase activity
Catalysis of the hydrolysis of hexosaminic linkages in chondroitin, a linear polymer structure composed of the repeating disaccharide unit [->4)-D-glucuronic acid-(1->3)-N-acetyl-D-galactosamine-(1-], also written as [->4GlcUA1->3GalNAc1-].
Identifier: GO:0052757
Synonyms: chondroitin endo-beta-galactosaminidase activity
Parent terms: is a endogalactosaminidase activity
